Organism: Homo sapiens
Source: ChEA3, ReMap ChIP-seq library
Content: genes near the strongest ChIP-seq peaks of the factor, merged over experiments

Putative targets (1441):
NFIC, PTPRS, CKM, LINC01012, KLC3, PRX, TMEM119, LDLRAP1, PELATON, TRIM7, EPB41, HMGN4, CTRC, SERTAD1, HBS1L, SEMA6B, LINC01962, PRSS16, RNU6-471P, LINC01556, TRIM41, TLE2, MIR4638, LINC01270, SULT2B1,
MIR4497, TRPV4, TNFRSF1B, MIR7846, TLE5, TJP3, MIR5093, APBA3, WSCD2, KISS1R, CELA2A, R3HDM4, LINC01503, MRPL54, LINC01623, NOL4L-DT, NIBAN3, MIR6088, RN7SL471P, LRG1, ABT1, MIR4632, ARID3A, EBI3, SDSL,
GDF15, CSF3R, LAPTM5, MIR3189, IL12RB1, MAST3, TMPO-AS1, TMPO, HCG11, PLIN5, SDS, LINC00324, SDC3, NCOR2, TRERNA1, RAX2, NOL4L, DDIT4-AS1, CNN1, SLC6A6, LINC02453, POM121L2, SYT3, IL27RA, SPINT2,
MIR3922, DDIT4, NDST1, RLN3, NDST1-AS1, FCHO1, AK1, MIR4672, ENG, TESC, TESC-AS1, IRF2BP1, MIR4420, PIP5K1C, H4C8, HCG15, BHLHE40-AS1, RNU6-502P, RNA5SP124, LRRC25, SH2B3, UBC, ADAMTS14, PGLS, HIPK4,
BHLHE40, C19orf81, LINC02913, CELA2B, MIR5188, IL40, CFAP157, ID1, RNU6-9, NATD1, MED16, LINC01942, LIPC, LINC01234, PRTN3, MRPS15, CRYBG2, PALM3, S1PR4, RN7SL36P, XXYLT1-AS2, TMC6, AURKB, ZMIZ1-AS1, ZMIZ1,
FAM222A, PPP1R14A, TRIM27, SELPLG, TTC16, MIR3193, MATK, ALDH4A1, CCDC187, SERTAD3, SPDEF, ELANE, ZNF213-AS1, DPF1, PLXND1, C1orf167, TMC8, RN7SL752P, C1QC, LINC02912, C1QA, CPPED1, RN7SL159P, PDGFB, HNF1A,
AIF1L, ZNF683, SYCN, ECSIT, CACNA1I, NCLN, RNU6-384P, RFX1, PLIN3, TMEM212, HSPG2, LINC00311, SLC44A2, MDS2, C1QB, HNF1A-AS1, MIR6127, MIR1290, MIR3137, MTCL2, ADGRG1, SPMIP3, RNU6-927P, RNA5SP296, COLGALT1,
GADD45B, RNU6-560P, ERCC2, CFD, PADI4, CEBPB-AS1, GSN-AS1, MIR1205, TGM2, ST6GALNAC6, ASCC2, SNORD96A, CEBPB, MIR6504, ANKRD24, ELOF1, RN7SL371P, MIR3143, CRYBB1, ZNF627, LINC00963, RNU6-930P, SIRT6, GNA15, C5AR2,
RN7SL368P, PKN1, ELN-AS1, NEBL-AS1, C19orf38, H2AC12, NCCRP1, NEBL, TMED1, PTRH1, MATN1, PPP1R13L, LINC01267, ZBTB7A, POLR1G, RNA5SP233, SNORD95, RNU6-797P, H2BC12, MIR641, LINC00870, LINC00877, RN7SL156P, E2F2, MIR378A,
TNRC18, SLC1A7, RNY4, PPARGC1B, ZNF184, CRYBA4, LINC02898, LINC01992, CADM4, BBC3, RN7SL636P, HCG14, ANGPTL8, SLC4A1, OR6S1, CRB2, MYPOP, MISP3, RUNX3, HTR1D, DPP3, ZNF213, SHFL, AKT2, ABHD5,
GRIP2, MRPL34, RN7SL868P, LINC02568, DDA1, KANK2, LINC02391, PLAUR, MIR1199, ABHD8, SRC, AP1M2, RNU6ATAC18P, SPOCD1, SMARCC1, MIR145, RNU1-94P, EFHD2, PLIN4, DDX39A, CDCP2, YJU2, LRFN1, WHRN, EHF,
MIR143, SYNGR2, CDC37, ANO10, AZU1, RN7SL202P, ECE1, RNY3, MAP2K3, MAP1S, MIDN, CIRBP, MIR6793, TIPE1, SPC24, PFAS, HJV, FOXA3, NACC1, CIZ1, USHBP1, ACTB, C12orf76, TRMT1, RN7SL70P,
RNASE4, ANG, MIR6124, MIR3190, ANKLE1, CORO1C, CTC1, PLPPR3, DUSP1, TLDC2, FEM1A, CNGB1, RNU6-905P, DNM1, SYMPK, PDE4A, CLCN6, CIB3, RPS14, P2RX7, SPACA4, ADGRG3, IL21R, ZNF217, YWHAQ,
RNY1, SLC7A11, CASTOR1, AKNA, NIBAN2, ELFN1, MTHFR, KRT19, GHET1, HPD, LINC01914, CCDC26, KRT15, RNU7-14P, HM13-AS1, MATN1-AS1, RNASE11, CIRBP-AS1, C3, RN7SKP91, MIR4309, LINC02323, OR1F1, EEF2K, ID3,
EPHB4, RACK1, CCDC9, SCN1B, RAP1GAP, PSMD9, ATP5F1D, ASPHD2, NUP214, FOSB, SLC12A9, CERS6-AS1, H2BC13, TMEM40, PTPN11, NOSTRIN, ST6GALNAC4, H2AC13, RPL6, SPMIP8, ARHGAP45, TPST2, LINGO3, PEAK3, FAM174C,
CREB3L3, ORAI1, RELB, LINC01775, BST2, BISPR, MVB12A, MIR3911, NTMT1, TOR2A, JAK3, PRR5, PTP4A2, WASF2, MIR6791, ACP7, MLXIPL, MIR6730, BABAM1, RN7SL20P, C19orf67, PRR5-ARHGAP8, RNU6-881P, MFAP2, OAS3,
BBS1, RPS6KA1, KCTD2, GDPD5, H3C10, NEK6, MIR5189, GPR108, ADAMTS10, MIR4472-2, CORO2A, TRIP10, MDM4, RNVU1-6, RNU6-362P, ANO8, MYB, GTPBP3, DCAF6, MIR6510, ABCA7, MIR3187, NUCKS1, SLC13A3, LINC01719,
OSCP1, CIBAR2, SAMD1, ZNF428, CCDC194, HES7, LINC01315, DEPDC5, ANGPTL2, ADGRE5, PGPEP1, CTDSP1, GPSM1, MIR199A1, CCN5, LINC01271, RASGRP2, ALOXE3, RNU6-993P, PIK3R2, TICAM1, CCDC22, GMFG, SAMD4B, ZMYND8,
MPC2, HSH2D, CMIP, FAM110A, H4C9, MPST, FIBCD1, CLLU1, PYGM, TRIB1, CA12, RNU6-588P, TST, ZNF335, CACNA1F, ARRDC2, COQ4, LASP1, TRUB2, HPN, RNU4-73P, BMERB1, LINC02356, SIRT4, PHETA1,
TRPM4, TXNRD1, ATP5IF1, ATP13A2, DHX34, SERPINH1, SGSM1, CBARP, DLGAP1-AS1, MIR7854, SETD1A, SACK1E, SMCR2, HRC, WNT11, DNAJC8, RNU2-72P, BORCS6, H2AC14, VEGFA, GRIFIN, EFCAB12, ORM2, RN7SL750P, LINC01836,
RNF114, SLC29A2, ANTXR2, NPTXR, PTP4A3, LINC00336, H2BC14, SIRT5, UBE2F, MIR4695, RN7SKP297, SPATA2, LINC02036, UBE2F-SCLY, SLC11A1, MIR3194, GMPR, EPHA2, SLCO2B1, LIMK1, SMPDL3B, TAF1B, TRIM63, AXL, MRPL58,
RAI1, ORAI3, RN7SL284P, NMRK2, LINC01484, PRR14L, SRXN1, MARCHF2, H1-2, ANGPTL6, SAT1, RN7SL441P, MIR6835, ETFB, CERS4, COPG1, LINC01888, CXorf58, DOCK6, INPP5B, LINC02037, APOO, CLASRP, RNU4-1, KRT12,
LINC01841, RN7SL426P, RN7SL833P, RNF216, HMGA1, MIR26B, NAIF1, SLC25A25, RNU4-2, NFIA-AS2, CMKLR1, DDR1, ALDH3B1, DDR1-DT, SSBP4, SLC30A2, LMNB2, CLDND2, IGSF23, LAT, FOXO6, CCDC117, TNFRSF14, ZNF500, RN7SL573P,
FCGR2A, XPR1, MYB-AS1, ATP2A1-AS1, ATP2A1, PPAN-P2RY11, PPAN, POLR3E, RHOBTB1, SPHK2, UNC93B1, RN7SL513P, CIMIP4, DLGAP1-AS2, ERN2, DNAJC6, EFNA2, RPL18, RHOH, PLPP7, FBXL19-AS1, FBXL19, ACKR5, H3C3, HES5,
ATIC, ZFPM1, LINC02176, RN7SL364P, ATCAY, JSRP1, DDX60L, STX10, MN1, IER2, MISP, MRPL37, TFIP11, OAZ1, NKG7, MIR4425, XKR8, H2BC3, PVR, BAK1, CAMK1, TNFRSF14-AS1, MIR1207, MIR4745, CDH1,
SCARB1, IFT122, SNORD105, MBD4, HOMER3, GALM, AGTRAP, SAMSN1-AS1, RNU6-1093P, SREBF1, LINC00534, SRRD, MAD2L1BP, HPS4, NECAB2, PTPRJ, SACK1F, MIER1, GTPBP2, DNAI4, SMIM29, BRME1, MIR33B, RBM19, CC2D1A,
MRPL11, SPPL3, CATSPERG, PROCR, MIR6777, ARHGEF3, CEACAM19, KRT13, MIR4756, B4GAT1, GTF2IRD1, KRT10, P2RX4, SLC27A4, CBX7, CDKN2D, RAB11B-AS1, INSL3, KIF14, ADAT3, ADCY10, SCAMP4, KCNK15, HKDC1, TP53RK,
IFNL1, GPSM2, KCNK15-AS1, RCL1, CLLU1-AS1, PELI3, RNU1-88P, MED18, HSD3B7, BTN3A2, IRF2BP2, LINC00184, CAMK2N1, ECHDC2, SCP2, LINC01273, TFPI, RAB11B, MIR199B, ISCU, SH3GLB2, HOMER3-AS1, MUL1, SLC8B1, PLBD2,
NPAS1, EXOSC9, H2BC6, MIR3154, BCAS1, PXN, MIR6883, NR2F6, HTRA3, RNA5SP429, ADGRB2, H2AC11, SNRPC, MBNL1, LINC01890, XRCC1, PINLYP, LINC01814, CD82, DLG5, H2BC10, MIR4999, RAB3A, RPL18A, LOXL4,
RHBDF1, TCF3, TPCN1, DRC10, TMEM143, SYNGR4, H2BC11, DLG5-AS1, CRYBA1, SNORD105B, RNU6-392P, RNU6-945P, MPG, FBN3, VWCE, MIR5194, ADD2, FGR, PTBP1, MIR4640, NPRL3, SESN2, PALM, FCGR3B, DHRS3,
TBC1D10A, PANK4, PIK3C2B, MIR455, GNA11, ONECUT3, SLC29A3, PKHD1L1, PRRT3, ORM1, SLC60A2, ARPC4, PLK4, RN7SL507P, SNORD3J, SNUPN, ZBTB39, LSM4, CYRIB, DPP9, CHST3, MIR3972, SCAF4, GUCY2EP, IFI30,
BRMS1, DACT3, SH2B1, TBX6, YIF1B, KCNK6, UQCC3, FXN, H2AC4, KIF16B, ASB16-AS1, TMUB2, PLPPR2, NDUFA6, NDUFA6-DT, TADA3, NANOS2, ELAVL1, SART3, TUFM, PPIL3, ARPC4-TTLL3, RAF1, NIF3L1, POMK,
IL2RB, TCF20, TNFAIP3, GON4L, CDH23, RNU7-181P, PECAM1, SYT11, LINC02139, TRAPPC14, MIR4658, ATP5PD, PTGER1, PPIA, GABBR2, LITAF, FAM32A, DACT3-AS1, TOR1A, LINC01567, SUSD3, GAS2L1, PHF19, DOT1L, CAPN11,
NUDT8, P2RY11, H4C4, LDLRAD2, GATA1, C19orf25, KRI1, PRKAA1, ZBTB5, ZNF579, AP3D1, IRF1, BTN1A1, MIAT, TATDN3, CBX6, NSL1, H3C8, RSPH9, TMEM205, NECTIN2, MIR6731, MCEE, PRXL2C, RAB3D,
MPHOSPH10, HIP1, LBHD1, BCL2L13, ATP6V1E1, RNU6-29P, SMIM22, LINC02048, SEPTIN12, SYT17, RICTOR, MIR4254, NOCT, CHEK2, NFATC2, ABCG4, SCRT2, MIR3925, SNORA68, HSCB, DYRK1A, NCAM2, MAPKAPK5-AS1, MAPKAPK5, ISOC2,
ATG14, PIP5KL1, LINC01141, BTF3, JAGN1, EVI2B, CASKIN2, ANAPC7, LINC00523, CCDC159, H3C2, RBM18, MRRF, HSPA6, LINC00533, HECTD4, PLVAP, TENT5B, MIR1303, RNU6-777P, GALNT6, SLC4A8, EDARADD, EDEM2, LYL1,
SCIN, RNU2-15P, RNA5SP75, PRMT5, RTP3, RNU6-919P, TSEN54, TPD52L1, CHD2, PUM1, RNU6-1004P, NENF, KDM4B, HLA-E, F2, TMEM132B, ZSWIM4, HPRT1, KRT10-AS1, KCNK5, CCDC88B, LHX1-DT, C1QTNF6, MB, LHX1,
MIR1181, NDUFS8, ALX4, SSH1, TMEM14EP, TERC, ZRANB3, R3HDM1, PPP6R2, OR2AT4, CLN8, RHBDD2, CAND2, ZDHHC12, COMP, STRIP2, PPP4C, ZNF692, SNORA57, ASIC4, MTFP1, PSMA3, LINC01863, APOC1, ITPR1,
CSKMT, KDELR1, TFRC, GRK7, MIR4721, ITPR1-DT, C11orf98, MRPL14, PPP6C, DAO, GRIN2D, RPS10P7, PRRT3-AS1, KLF3-AS1, KLF3, RNU6-446P, OPN1SW, MTSS1, BRI3BP, IMMT, MIR4779, ACBD6, RNU6-1088P, RNU7-170P, PRELID2,
MRPL35, GNPTAB, PIK3CG, RNU6-176P, EYA3, MIR4748, MIR7113, EPB42, TMEM61, LINC02175, ZSCAN25, TMEM63B, REV3L-IT1, EIF2B2, RNY4P16, MIR4645, IRGC, SPIB, ATP6V0E1, NANOS3, CHST12, SNPH, LINC02412, HM13, RNA5SP373,
ARID5B, CLPP, TNS4, EMID1, ZNF311, DYNLT5, C10orf105, MIR7155, LINC00974, ALKBH7, MIR4691, RNU4-25P, SRP14-DT, HERC1, MIR4487, TP53I11, BSND, H3C4, MIR6771, SMIM43, RNU6-195P, SRP14, ADGRE2, NFILZ, PDE4C,
DCTN2, KIF5A, CSDC2, PDCL, LUZP1, ZNF839, SYT12, RABEPK, MIR6843, SESN1, CEP57L1, RN7SL39P, FLVCR1, DNAI2, IRGQ, C8orf88, ADD1, IGFBP4, FLVCR1-DT, NBAS, RNU7-129P, FYTTD1, TULP1, RNU6-1114P, ZNF576,
TK1, ITPKC, MOK, GALP, AFMID, RUBCN, SRRM5, ATP8B3, SHD, RN7SKP250, VTRNA1-2, ASAP3, TMEM67, RNU6-312P, LINC01412, RHOD, MYCL, POLR3K, SBK3, PACSIN1, PRCC, GNG7, YPEL3, MIR1293, SLC12A9-AS1,
TMBIM1, BPI, RBM20, RNA5SP369, MIR4418, H2AC7, CSNK1G2, RN7SL554P, C9orf50, RNA5SP493, ADAMTSL5, OGG1, SNRNP25, H2BC7, PATL2, B2M, P2RY6, CARMN, LINC02574, SPNS1, VTRNA1-3, PIM1, RN7SL121P, DHX37, NLRX1,
SUN2, CIDEC, DNAL4, ZFP36L1, DRC7, SUPT4H1, MORN3, RN7SKP186, REEP6, COQ8B, PCSK4, CARHSP1, RN7SL296P, CRTAP, RNVU1-32, VSTM2L, FOS, TMEM156, KLHL5, FHAD1, RNU7-59P, ECD, FAM149B1, LDB1, PDGFA,
PROSER2, SMCO1, ADGRD2, PARD6B, NT5DC3, SYNJ2, MARF1, VTRNA1-1, OLFML2A, LINC01381, MIR23A, MIR27A, MIR24-2, RN7SL619P, RBM12B, NDE1, MIR484, LSM5, AVL9, MIR3175, SERPINB1, CMTR1, AP3B1, AKNAD1, SERINC5,
PLLP, DAPK1-IT1, ELP6, TMEM214, LIMA1, ICAM1, TCIRG1, RNF215, KCNN3, DIRAS1, TBX10, NR6A1, RNA5SP483, GOLGA2, MIR4524B, PLEKHM2, MIR181C, MIR181D, MRPL48, NXPH3, GTF2H4, TH2LCRR, IL13, FIGLA, RNU6-1219P,
MIR1208, RBM12B-AS1, VPS37C, CPEB4, RNU6-762P, CLU, VARS2, LAMTOR4, SWI5, TMEM273, CAMSAP3, FLNB-AS1, NDUFS7, MTURN, CYB5R5, H4C11, JAML, HNRNPF, ZNF618, MGAT1, SMIM35, RN7SL2, MYL10, KCNK3, STX1B,
OR2V2, TPGS1, OSER1, OSER1-DT, RNU6-564P, ARRDC5, ACTRT3, KLK4, CLIP2, USP20, AHCY, RNU6-611P, FIRRE, STRN3, VSIG10L, TIFAB, KDM7A-DT, APOE, UBXN1, RPL23, CYTH3, TNFRSF8, HIBCH, INPP1, IFFO2,
ZNF628, VPS37B, GAMT, WIPF3, MIR6792, UHRF1, GSR, UBXN8, H4C5, MIR193A, RPL11, MAP3K10, RNA5SP495, TMEM212-IT1, SPATA42, SMIM20, HNRNPM, MPV17L2, MATN4, TMEM198, LIM2, KDM7A, HDGF, PER1, CHPF,
CATIP-AS1, NICN1, AMT, RHOA, TCTA, MAP2K2, PDIA5, MIR1247, ZNF175, DIO3OS, LINC00887, MIR3692, FOXS1, RNU6-1133P, RNU6-1031P, FAM131C, CFAP251, TBC1D16, CCDC40, ZNF524, MIR129-2, THEMIS2, EHD2, MIR4736, PRELID3A,
CASS4, FOXP3, IFT81, AATF, SETD1B, GLOD5, CCDC136, LINC02265, ZNF200, CTTN, ATG9B, ABCB8, MIR1238, MARK3, NFIA-AS1, LINC01089, C9orf78, AP1G1, MFNG, TMEM221, ZNF205, RN7SL668P, ZNF341, MIGA2, PRSS57,
MIR6132, KLF11, PRKAR2B, COX4I2, H4C2, MS4A10, ALDOA, RNU6-745P, ZNRF1, UNC13A, DCANP1, AP4S1, RBPJL, RNU6-413P, RHOF, ASB16, SSTR3, EVI2A, PSMG3, TMEM184A, PSMG3-AS1, SNORA21, SEL1L3, ARAF, SNIP1,
LEPROT, GLB1, DMPK, FIZ1, CYRIA, LINC01816, NFE4, DIO3, LEPR, LINC01346, KIAA0232, PLD1, RNU6-20P, CPN2, SBK2, RNU6-866P, PSMB3, SWSAP1, OGDHL, GHRHR, CALM3, ENDOD1, LINC01007, PPP5D1P, TIMP1,
WDR59, ECSCR, CDC14A, SMDT1, SYNJ2-IT1, VPS37D, RN7SL560P, RN7SL332P, TMPPE, PKN3, GPX6, NPFFR1, OR2B6, LRRC32, GXYLT2, COL8A2, CFAP57, KASH5, PODNL1, DCAF15, GAL3ST4, ATXN7L3, COX6A1, TRIM69, HBZ,
SPMIP2, APOL6, PTPRC, UBE2I, IL13RA1, TCAP, PNMT, TLK1, RNA5SP497, PCBP1-AS1, MIR3688-1, RITA1, CXXC5-AS1, CXXC5, PRG3, SMYD3-IT1, RNU6-583P, DDX54, RNU7-140P, RNU1-58P, KRT36, MIR3188, LMTK3, PCGF2, MIR4427,
ABCB11, RNA5SP116, PLK5, MIR6821, MIR4696, PAK4, CDCP1, MIR5589, GP9, MYNN, RASGRP4, RYR1, SLC39A13, IL17B, JUND, RNU7-21P, MIR619, JADE2, VSIR, DENND6B, CARM1, ZNF518B, ERCC1, C19orf33, GMPPA,
TTC39A-AS1, RANBP9, SNAI1, GPX5, TRIT1, CPNE2, ATP1B3, PSPN, RAB8A, MIR1909, MIR1976, WNT4, MIR320E, MIR3132, MMD2, LINC01762

Transcription factor: ADNP (activity dependent neuroprotector homeobox)
